# histone acetyltransferase activity

Organism: Homo sapiens
Source: Harmonizome dataset GO Molecular Function Annotations 2023
Set type: molecular function
Association: gene-molecular function associations from curated gene annotations
Measurement: association by literature curation

Catalysis of the reaction: acetyl-CoA + histone = CoA + acetyl-histone. (Gene Ontology, GO_0004402)

Genes (28):
ARRB1, ATF2, BAZ1A, BRCA2, CLOCK, CREBBP, EP300, HAT1, ING3, KAT14, KAT2A, KAT2B, KAT5, KAT6A, KAT6B, KAT7, MCM3AP, NAA40, NAA50, NAA60, NCOA3, SRCAP, TADA2A, TAF1, TAF10,
TAF1L, TAF9, USP22

Link: http://amigo.geneontology.org/amigo/term/GO:0004402
